# PMC7912842 F1

Organism: Homo sapiens
Source: Enrichr library PFOCR Pathways 2023
Set type: genes read from a pathway figure of a published paper
Resource: https://pfocr.wikipathways.org/

Genes (11):
AR, C6, CDK2, CDK4, CDK6, FRS2, GRB2, MAK, MTOR, PTX3, TSC2

Study: PMC7912842
